Organism: Homo sapiens
Source: Enrichr library Orphanet Augmented 2021
Set type: genes associated with a disease
Resource: http://www.orphadata.org/

Genes (101):
IGSF21, NRXN3, NRXN1, CELF4, GFAP, NEUROD6, SYN2, PTPN5, MAGEE2, CNTN2, CALN1, MMD2, ELAVL3, SLC32A1, SCN2B, WSCD2, NTRK2, MAGI2, KCNA4, RGS7BP, PAK5, CDH22, ST8SIA3, TCEAL6, ADCYAP1R1,
CAMK2A, GRIA4, TMEM151B, GABRA1, DLG2, AMER2, TMEM130, SLC24A2, HTR5A, GRIN2A, CABP1, CLVS2, GAD2, LRRTM3, ELAVL4, SNCB, ADCY8, STMN4, CA10, KCND2, KCNA2, SLC6A1, OPCML, GRIA1, DLGAP1,
GABRA4, ADGRA1, SLC17A7, OLFM3, RIT2, NCAN, CACNA1B, CNTNAP4, RBFOX1, GRM3, GABRB2, GRIA2, KCNC2, SPHKAP, KCNC1, SLITRK1, OPALIN, VSTM2B, SNAP91, SYNPR, CPNE6, KCNA1, LY6H, NTRK3, PHF24,
C11orf87, GABRB1, CTNNA2, LRRC4C, TCEAL5, SLC1A2, TCEAL2, GABRG1, PTPRT, ATP2B3, GRIN2B, GABRG2, ASTN1, CADM3, SV2B, GRM1, SHISA6, DLGAP2, GRM5, CACNG3, PSD2, GAP43, CRHR1, TNR, JPH4,
KCNJ9

Gene set: Isolated autosomal dominant hypomagnesemia, Glaudemans type ORPHA:199326
